Phenotype: ectopic expression transgene
Species: Caenorhabditis elegans
Database: WormBase phenotype annotations
Description: Any variation in the cellular expression of a gene product produced by exogenous DNA that has been introduced into the organism such that it now expresses in cells/tissues not seen when compared to the expression of that gene product in control animals.
Identifier: WBPhenotype:0001276
Parent terms: is a pattern of transgene expression variant

Genes whose perturbation gives this phenotype (154):
- uba-2: (RNAi) WBPaper00006514; (RNAi) WBPaper00026636
- lin-15B: (allele) WBPaper00035553; (RNAi) WBPaper00026636
- hcf-1: (RNAi) WBPaper00027634
- hmg-1.2: (allele) WBPaper00003453
- egl-38: (allele) WBPaper00025135
- lin-36: (allele) WBPaper00046889
- spn-4: (RNAi) WBPaper00004995; (RNAi) WBPaper00044315
- H12I13.7: (allele) WBPaper00041558
- mab-5: (allele) WBPaper00044285
- end-1: (allele) WBPaper00064208
- tftc-5: (RNAi) WBPaper00027634
- pos-1: (allele) WBPaper00046960; (RNAi) WBPaper00046960
- mex-5: (RNAi) WBPaper00032091; (RNAi) WBPaper00044315
- fbf-1: (allele) WBPaper00041558
- ric-7: (allele) WBPaper00064208
- lin-9: (allele) WBPaper00046889; (RNAi) WBPaper00026636
- cec-3: (allele) WBPaper00044613
- tra-1: (allele) WBPaper00035459
- cth-2: (RNAi) WBPaper00027634
- sex-1: (allele) WBPaper00035459
- nhr-67: (RNAi) WBPaper00029327
- gei-4: (RNAi) WBPaper00026636
- let-418: (RNAi) WBPaper00026636
- zfp-1: (RNAi) WBPaper00027634
- med-1: (RNAi) WBPaper00004636
- htz-1: (RNAi) WBPaper00027634
- F58E10.8: (allele) WBPaper00064208
- bet-1: (allele) WBPaper00044606; (RNAi) WBPaper00044606
- smo-1: (RNAi) WBPaper00006514; (RNAi) WBPaper00026636
- mex-6: (RNAi) WBPaper00032091; (RNAi) WBPaper00044315
- rpb-11: (RNAi) WBPaper00026636
- elt-7: (allele) WBPaper00064208
- emb-48: (allele) WBPaper00003363
- set-16: (RNAi) WBPaper00035979
- ajm-1: (RNAi) WBPaper00035979
- pry-1: (allele) WBPaper00003383
- ZK1127.3: (RNAi) WBPaper00027634
- lin-15A: (allele) WBPaper00035553
- mlt-10: (allele) WBPaper00036066
- trr-1: (RNAi) WBPaper00026636; (RNAi) WBPaper00035979
- lag-1: (RNAi) WBPaper00037618
- amo-9: (allele) WBPaper00003363
- pag-6: (allele) WB:WBVar00090726
- sumv-2: (RNAi) WBPaper00027634
- unc-62: (RNAi) WBPaper00032952
- mep-1: (RNAi) WBPaper00026636
- dcp-66: (RNAi) WBPaper00026636
- pqe-1: (allele) WBPaper00044613
- unc-3: (allele) WBPaper00044285
- C33D12.17: (allele) WBPaper00032309
- unc-37: (RNAi) WBPaper00036225; (RNAi) WBPaper00025235
- tbx-9: (RNAi) WBPaper00024194
- mmcm-1 (putative methylmalonyl-CoA mutase, mitochondrial): (allele) WBPaper00042204
- mex-3: (RNAi) WBPaper00044315
- emb-46: (allele) WBPaper00003363
- lit-1: (allele) WBPaper00003363
- mys-1: (RNAi) WBPaper00026636; (RNAi) WBPaper00035979
- lin-39: (allele) WBPaper00044285; (RNAi) WBPaper00032952
- nhr-25: (RNAi) WBPaper00024664
- hlh-26: (RNAi) WBPaper00025235
- lin-13: (allele) WBPaper00044613
- ubc-9: (RNAi) WBPaper00006514; (RNAi) WBPaper00026636
- cfi-1 (AT-rich interactive domain-containing protein cfi-1): (allele) WBPaper00005226
- fipp-1: (allele) WBPaper00046960
- lin-35: (allele) WBPaper00046889; (RNAi) WBPaper00026636
- unc-55: (allele) WBPaper00040787
- rbbp-5: (RNAi) WBPaper00035979
- lin-17: (allele) WBPaper00003453
- sop-2: (RNAi) WBPaper00005924
- lin-61: (allele) WBPaper00044613
- lsy-22: (RNAi) WBPaper00036225
- lin-44: (allele) WBPaper00003453
- hpl-2: (allele) WBPaper00046889
- cog-1: (allele) WBPaper00025135
- gld-1 (Female germline-specific tumor suppressor gld-1): (RNAi) WBPaper00035201; (RNAi) WBPaper00049105
- C17C3.24: (RNAi) WBPaper00025235
- xol-1: (RNAi) WBPaper00031488
- hlh-25: (RNAi) WBPaper00025235
- neg-1: (allele) WBPaper00046960
- F55A3.7: (allele) WBPaper00061371
- pccb-1: (allele) WBPaper00042204
- cbp-1: (RNAi) WBPaper00003050
- lin-53: (RNAi) WBPaper00026636
- pie-1: (allele) WBPaper00003331; (RNAi) WBPaper00026622; (RNAi) WBPaper00004636; 1 more
- met-2: (allele) WBPaper00044613
- F21H12.11: (allele) WBPaper00041558
- hda-1: (RNAi) WBPaper00026636
- let-60: (allele) WBPaper00027035; (allele) WBPaper00035553
- daf-2: (RNAi) WBPaper00033449
- oma-2: (RNAi) WBPaper00044315
- oma-1: (RNAi) WBPaper00044315
- cdt-2: (RNAi) WBPaper00037735
- ruvb-1: (RNAi) WBPaper00026636
- tbx-8: (RNAi) WBPaper00024194
- lin-65: (allele) WBPaper00044613
- lst-4: (RNAi) WBPaper00006348
- sop-3 (Mediator complex subunit 1;Mediator of RNA polymerase II transcription subunit 1.1): (RNAi) WBPaper00004616
- lst-1: (RNAi) WBPaper00006348
- ash-2: (RNAi) WBPaper00035979
- ceh-31: (allele) WBPaper00032309
- vab-7: (allele) WBPaper00024194
- ceh-20: (RNAi) WBPaper00032952
- egl-18: (RNAi) WBPaper00004833
- lst-2: (RNAi) WBPaper00006348
- dnj-11: (allele) WBPaper00031670
- skn-1: (RNAi) WBPaper00004995; (RNAi) WBPaper00035290
- emb-49: (allele) WBPaper00003363
- R10E11.13: (RNAi) WBPaper00003050
- F29B9.5: (RNAi) WBPaper00006514
- sys-1: (RNAi) WBPaper00033137
- lin-54 (CRC domain-containing protein;Protein lin-54): (RNAi) WBPaper00026636
- vhl-1: (allele) WBPaper00036343
- sin-3: (RNAi) WBPaper00027634
- unc-130 (Forkhead box protein unc-130): (allele) WBPaper00004380
- gsk-3: (RNAi) WBPaper00004636
- mex-1: (RNAi) WBPaper00004636; (RNAi) WBPaper00027745
- mls-2: (allele) WBPaper00056862
- elt-2: (allele) WBPaper00064208; (RNAi) WBPaper00064208
- mrg-1: (RNAi) WBPaper00027634
- egl-9: (allele) WBPaper00035435
- ces-2: (allele) WBPaper00031670
- hlh-29: (RNAi) WBPaper00025235
- droe-4: (allele) WBPaper00064208
- efl-1: (allele) WBPaper00044613
- hlh-27: (RNAi) WBPaper00025235
- mccc-1: (allele) WBPaper00042204
- inx-1: (allele) WBPaper00003363
- lin-1: (allele) WBPaper00027035
- pop-1: (allele) WBPaper00003331; (RNAi) WBPaper00026622; (RNAi) WBPaper00004636; 2 more
- mes-4: (RNAi) WBPaper00027634
- lsy-2: (allele) WBPaper00046889
- gfl-1: (RNAi) WBPaper00027634
- isw-1: (RNAi) WBPaper00027634
- hlh-28: (RNAi) WBPaper00025235
- arp-6: (RNAi) WBPaper00027634
- sor-1: (RNAi) WBPaper00027128
- sumv-1: (RNAi) WBPaper00027634
- pgl-1: (allele) WBPaper00041558
- amo-8: (allele) WBPaper00003363
- wdr-5.1: (RNAi) WBPaper00035979
- gld-4: (RNAi) WBPaper00035979
- med-2: (RNAi) WBPaper00004636
- ifet-1: (RNAi) WBPaper00044315
- epc-1: (RNAi) WBPaper00026636
- mys-4: (RNAi) WBPaper00027634
- utx-1: (RNAi) WBPaper00035979
- ccar-1: (RNAi) WBPaper00006348
- ruvb-2: (RNAi) WBPaper00026636
- dpy-30: (RNAi) WBPaper00027634
- cyd-1: (allele) WBPaper00026839
- par-1: (RNAi) WBPaper00004636
- wrm-1 (Armadillo repeat-containing protein wrm-1): (RNAi) WBPaper00027745
- cki-1: (RNAi) WBPaper00006209
- cdk-1: (allele) WBPaper00026975
